# LIN54 (lin-54 DREAM MuvB core complex component)

Organism: Homo sapiens
Source: ChEA3 tissue library, heart
Content: genes co-expressed with the factor in samples of this tissue

Co-expressed genes (300):
MPHOSPH9, ZNF644, ZNF85, SRFBP1, RBL1, GPATCH2, REST, ZNF107, SENP5, ARID2, CENPC, NUP155, TOPBP1, BTBD7, QSER1, MRPL42, CRNKL1, ZNF254, LRP6, ZNF623, GEN1, ZNF678, PALS1, CDK6, ZMYM1,
ZNF451, INTS2, SLX4IP, ZNF518B, ERI2, MAPK8, ICE2, MED17, WAPL, SUV39H2, DDX52, ESCO2, MTPAP, GPALPP1, ZNF776, CCNT2, NUP153, PYGO1, MCM8, WDR35, SLC30A6, ANGEL2, PDS5B, DDX18, TMED8,
MSL2, GSTCD, ZNF35, ANAPC1, JMJD1C, PWWP2A, RBM26, BMPR1A, SMAD5, AASDH, TNKS, ZNF708, NUP58, ZNF714, UTP20, MIS18BP1, TAF2, ZNF426, ATF2, SETD2, ZNF43, WDR76, TOPORS, ZDBF2, ZNF551,
MLH3, KIAA1143, RBM12, NEDD1, BLTP3B, RARB, SCYL3, ZNF681, SMARCAD1, EPC2, TLK2, RAPGEF6, NIPBL, LMBR1, ZBTB6, CDKAL1, ZNF180, STAG1, NCBP1, C4orf46, BAZ1B, ZSCAN12, POLR2D, TBC1D31, VEZT,
ZNF660, ZNF507, CEP162, MAN1A2, HAUS6, LEMD3, ITCH, RNGTT, RBM27, SP1, PIK3C3, ADGRL2, ICE1, KMT5B, BDP1, ZNF207, U2SURP, LATS1, LIFR, ZNF268, ZNF557, ZNF627, XRCC2, CSPP1, SUDS3,
RSBN1, ERCC6L2, GAS2L3, ZBTB34, ZNF92, DESI2, ZNF606, ZGRF1, APAF1, KIAA1586, ZNF138, PPP4R3A, SP4, FRS2, RAD51B, ZSCAN25, SPATA7, TMEM33, ELF2, LIN7C, GPD2, ZNF614, KIF18A, HEATR6, FIRRM,
SPIN1, FAM135A, MEX3C, ZBTB24, FAM111B, TJP1, CKAP5, PELI2, ESCO1, MANEA, TAF1B, ZNF430, PDZD8, BCLAF1, IREB2, BRIP1, SKIL, RLF, BAG4, TPP2, ZNF480, CEP350, MEIOC, YIPF6, SELENOI,
RANBP17, RAD18, ZCCHC4, IFT88, MAP3K2, RBAK, GPSM2, WDR20, POLR3B, ZMYM4, MAGI3, N4BP2, THUMPD1, WDR36, FBXO34, WDR5B, KIF20B, FIGNL1, OSBPL8, ARFGEF1, SUZ12, TEAD1, SETX, SRBD1, RNF168,
VPS54, ARL13B, EMSY, ZKSCAN5, VIRMA, RRP15, RUFY2, TPR, SIKE1, ASPM, EXOC5, ZKSCAN3, MID1, CCDC88A, PTBP2, AHCTF1, ZBTB10, RANBP2, GUF1, KDM5A, CPAP, PIK3R4, ZNF134, TXNDC16, USP1,
ZNF184, TMTC2, DCLRE1A, ATAD2B, ZNF721, ZNF124, APC, NUP50, RBBP8, SMU1, ZNF543, NRIP1, PANK3, CIP2A, PIBF1, ZFYVE9, RFC3, ACTR8, TMTC3, CEP192, RAD54L2, RTTN, NOL9, TRIM23, SCAF8,
POMK, SLF1, DZIP3, EEF1AKMT2, RNF38, TRIM33, RASSF8, RMI1, ZFX, NAA35, MIER3, GABPB1, ZNF548, PURB, SLC60A2, TADA2A, ARMC8, HIVEP1, CDK13, RTKN2, NR2C2, ZFR, SENP1, ZFP82, PBX1,
ATF7IP, OTUD3, ZDHHC17, ZNF195, AKAP5, KBTBD2, DICER1, GXYLT1, KRABD5, KIAA0753, TTC17, CCDC15, SPICE1, USP6NL, GPBP1, LRRC40, NBN, RPGRIP1L, MKLN1, POU2F1, ATP6V0A2, CENPE, MIB1, ZFYVE16, KLHL9
